Organism: Drosophila melanogaster
Source: Gene Ontology annotations
Aspect: biological process
Evidence codes: IMP mutant phenotype

Genes annotated directly (1):
- Lpin (Lipin): involved in, IMP PMID:21300783

Further genes annotated to more specific terms (7):
Pdp, CG42233, Pdk, Sirt4, CG3626, adp, CG3589

GO term: regulation of fatty acid metabolic process
Any process that modulates the frequency, rate or extent of the chemical reactions and pathways involving fatty acids.
Identifier: GO:0019217
Synonyms: regulation of fatty acid metabolism
Parent terms: is a regulation of ketone metabolic process; is a regulation of lipid metabolic process; is a regulation of small molecule metabolic process
Regulates: regulates fatty acid metabolic process
Child terms with annotated genes: regulation of fatty acid biosynthetic process (2); negative regulation of fatty acid metabolic process (2); regulation of fatty acid oxidation (1); regulation of acyl-CoA biosynthetic process (4)
